Disease: palmoplantar keratoderma and woolly hair
Species: Mus musculus
Database: Alliance of Genome Resources disease annotations
Description: A nonepidermolytic palmoplantar keratoderma characterized by striate palmoplantar keratoderma, sparse and woolly hair, leukonychia, and the absence of cardiomyopathy symptoms or findings on echocardiography and electrocardiogram that has material basis in homozygous mutation in the KANK2 gene on chromosome 19p13.2.
Identifier: DOID:0070554
Synonyms: keratoderma with woolly hair type IV; PPKWH; SFWHS; Skin Fragility-Woolly Hair Syndrome; woolly hair-palmoplantar keratoderma syndrome type 4
Parent terms: is a nonepidermolytic palmoplantar keratoderma; is a autosomal recessive disease; is a familial woolly hair syndrome
Child terms with annotated genes: Carvajal syndrome (1)
Evidence codes: IEA electronic annotation

Associated genes (1):
- Kank2 (KN motif and ankyrin repeat domains 2): implicated via orthology, IEA based on KANK2 (Hsa)

Further genes annotated to more specific terms (1):
- Dsp (desmoplakin)
